Relations of Homo sapiens DACT2 in MSigDB transcription factor motif sets, through Pathway Commons

DACT2 has its expression controlled by ESR1; HNF4A; SP1.